Organism: Homo sapiens
Source: Harmonizome dataset COMPARTMENTS Text-mining Protein Localization Evidence Scores
Set type: cellular component
Association: protein-cellular component associations from automated text-mining of biomedical literature
Measurement: association by text-mining

Genes (37):
HLA-B, TAPBP, TAP2, HLA-A, HLA-E, B2M, CALR, CLP1, HLA-C, TAPBPL, PBX2, REXO1L1P, KLRC1, KLRD1, GET1, KLRC2, ABCB9, CANX, HEPH, CD4, NXT1, NPAS4, PCDH8, KCNT1, HLA-DPB1,
CPSF3, IRF1, IRF2, GET3, SFN, KLRA1P, TAP1, C1R, HYOU1, PDIA3, BPI, DYNLT1

Gene set: tap complex
A heterodimer composed of the subunits TAP1 and TAP2 (transporter associated with antigen presentation). Functions in the transport of antigenic peptides from the cytosol to the lumen of the endoplasmic reticulum. (Gene Ontology, GO_0042825)
